pseudophosphatase activity
Xenopus tropicalis, Gene Ontology annotations

Maintains the phosphorylation state of certain molecules by associating with them and preventing them from associating with active phosphatases, and thus inhibiting the enzyme activity without interacting with the enzyme. Often pertains to proteins belonging to dual-specificity phosphatase family but lacking critical active site residues.

Identifier: GO:0001691
Parent terms: is a phosphatase inhibitor activity
Aspect: molecular function
Evidence codes: IBA biological aspect of ancestor

Genes annotated directly (1):
- styxl1 (serine/threonine/tyrosine interacting-like 1): enables, IBA
